ABalappapa
Caenorhabditis elegans, Alliance of Genome Resources curated wild-type expression

embryonic cell

Identifier: WBbt:0006412
Parent terms: is a embryonic cell

Genes expressed here (3):
- elt-6 (Transcription factor elt-6): (Nematoda Life Stage, in situ reporter) PMID:11532911
- hlh-34 (Helix-loop-helix 34): (comma embryo Ce, in situ reporter) PMID:34604715
- egl-18 (Putative transcription factor egl-18): (Nematoda Life Stage, in situ reporter) PMID:11532911
